Phenotype: abnormal retina cone cell morphology
Species: Mus musculus
Database: Mouse Genome Informatics, Mammalian Phenotype annotations of single-gene genotypes
Description: any structural anomaly of one of the photoreceptor cell types in the retina, in which the photopigment is in invaginations of the cell membrane of the outer segment; cones are less sensitive to light than rods, but they provide vision with higher spatial and temporal acuity, and the combination of signals from cones with different pigments allows color vision
Identifier: MP:0001006
Synonyms: abnormal cone photoreceptor morphology; abnormal retinal cone cell morphology
Parent terms: is a abnormal retina photoreceptor morphology
Child terms with annotated genes: retina cone cell degeneration (38); increased retina cone cell number (5); decreased retina cone cell number (38); abnormal retina cone cell inner segment morphology (4); abnormal retina cone cell outer segment morphology (19)

Genes whose perturbation gives this phenotype (34):
- Aipl1 (aryl hydrocarbon receptor-interacting protein-like 1): Aipl1<tm1Mad>/Aipl1<tm1Mad> PMID:15582159
- Atoh7 (atonal bHLH transcription factor 7): Atoh7<tm1Gla>/Atoh7<tm1Gla> PMID:16690048
- C1qtnf5 (C1q and tumor necrosis factor related protein 5): C1qtnf5<tm1.1Itl>/C1qtnf5<+> PMID:21349921
- Cabp4 (calcium binding protein 4): Cabp4<tm1Kpal>/Cabp4<tm1Kpal> PMID:15452577
- Cacna1f (calcium channel, voltage-dependent, alpha 1F subunit): Cacna1f<tm1.1Sdie>/Cacna1f<tm1.1Sdie> PMID:24163243; Cacna1f<tm1.1Sdie>/Y PMID:24163243; Cacna1f<nob9>/Cacna1f<nob9> PMID:30445045; 1 more
- Cct2 (chaperonin containing TCP1 subunit 2): Cct2<em1Tiwata>/Cct2<em2Tiwata> PMID:38830954
- Cep78 (centrosomal protein 78): Cep78<em1Xjg>/Cep78<em1Xjg> PMID:36756949
- Cerkl (ceramide kinase-like): Cerkl<em1Gmar>/Cerkl<tm1.1Geno> PMID:32658961
- Cnga3 (cyclic nucleotide gated channel alpha 3): Cnga3<cpfl5>/Cnga3<cpfl5>
- Crx (cone-rod homeobox): Crx<tm1.1Smgc>/Crx<+> PMID:24516401; Crx<tm1Smgc>/Crx<+> PMID:24516401; Crx<tm2.1Smgc>/Crx<+> PMID:24516401
- Egflam (EGF-like, fibronectin type III and laminin G domains): Egflam<tm1Tfir>/Egflam<tm1Tfir> PMID:18641643
- Gja10 (gap junction protein, alpha 10): Gja10<tm2(Hbegf/EGFP)Kwi>/Gja10<+> PMID:22855819
- Gnat2 (G protein subunit alpha transducin 2): Gnat2<cpfl3>/Gnat2<cpfl3> PMID:17065522
- Gucy2e (guanylate cyclase 2e): Gucy2e<tm1Gar>/Gucy2e<tm1Gar> PMID:17255100
- Impg2 (interphotoreceptor matrix proteoglycan 2): Impg2<em1Xjz>/Impg2<em1Xjz> PMID:32242237
- Mir124a-1 (microRNA 124a-1): A930011O12Rik/Mir124a-1<tm1Tfur>/A930011O12Rik/Mir124a-1<tm1Tfur> PMID:21857657
- Mir124a-1hg (Mir124-1 host gene (non-protein coding)): Mir124a-1hg<tm1Tfur>/Mir124a-1hg<tm1Tfur> PMID:21857657
- Mirc35hg (microRNA cluster 35, host gene): Mirc35hg<Gt(D016D06)Wrst>/Mirc35hg<Gt(D016D06)Wrst> PMID:23341629
- Mirc40: Mirc40<tm1Jzb>/Mirc40<tm1Jzb> PMID:28559309
- Neurod1 (neurogenic differentiation 1): Neurod1<tm1.1(Atoh7)Whk>/Neurod1<tm1.1(Atoh7)Whk> PMID:23293286
- Nr2e3 (nuclear receptor subfamily 2, group E, member 3): Nr2e3<rd7>/Nr2e3<rd7> PMID:16110338
- Nrl (neural retina leucine zipper gene): Nrl<tm1Asw>/Nrl<tm1Asw> PMID:21659555
- Prkcq (protein kinase C, theta): Prkcq<rpea1>/Prkcq<rpea1> PMID:26978024
- Prom1 (prominin 1): Prom1<tm1Pec>/Prom1<tm1Pec> PMID:19228982
- Prph2 (peripherin 2): Prph2<Rd2>/Prph2<Rd2> PMID:7440795
- Rab28 (RAB28, member RAS oncogene family): Rab28<tm1d(EUCOMM)Hmgu>/Rab28<tm1d(EUCOMM)Hmgu> PMID:30228185; Rab28<tm1d(EUCOMM)Wtsi>/Rab28<tm1d(EUCOMM)Wtsi> PMID:30228185
- rd22: rd22/rd22
- Rho (rhodopsin): Rho<R3>/Rho<R3> PMID:19741247
- Rorb (RAR-related orphan receptor beta): Rorb<tm2.1Df>/Rorb<tm2.1Df> PMID:25296752
- Rpgr (retinitis pigmentosa GTPase regulator): Rpgr<tm1Tili>/Rpgr<tm1Tili> PMID:10725384; Rpgr<Rd9>/Y PMID:22563472; Rpgr<tm1Tili>/Rpgr<tm1Tili> PMID:27162334
- Rs1 (retinoschisis (X-linked, juvenile) 1 (human)): Rs1<tm1.1Rom>/Y PMID:31174210; Rs1<tm2.1Rom>/Y PMID:31174210; Rs1<tm3.1Rom>/Y PMID:31174210
- Spata7 (spermatogenesis associated 7): Spata7<tm1Mrd>/Spata7<tm1Mrd> PMID:25398945
- Thrb (thyroid hormone receptor beta): Thrb<tm2Df>/Thrb<tm2Df> PMID:11138006; Thrb<tm3Few>/Thrb<tm3Few> PMID:12925699; Thrb<tm4Few>/Thrb<tm4Few> PMID:12925699
- Ttll5 (tubulin tyrosine ligase-like family, member 5): Ttll5<tm1.1N>/Ttll5<tm1.1N> PMID:27162334

Further genes annotated to more specific terms (50):
Lztfl1, Bsg, Dram2, Gpr75, Rtbdn, Rp2, Sdccag8, Rp1, Mapk8, Usp45, Otx2, conls, Slc24a1, Pcare, Guca1a, Epg5, rd21, Tlcd3b, Rpe65, Stra6, Cngb3, rd26, Asrgl1, Ppt1, Syne2,
Mitf, Arl2bp, Cep290, Elovl4, Cyp4v3, Chd7, Cnga1, Sema4a, Cx3cr1, Lpcat1, Ush2a, Atp8a2, Nxnl1, Fam151b, Mef2d, Nxnl2, Ctnna1, Pde6c, Ccdc66, Bbs2, Yap1, Pex1, Clcc1, Pde6d, Lrat
